Organism: Homo sapiens
Source: Enrichr library Enrichr Users Contributed Lists 2020
Set type: gene lists contributed by users
Resource: https://maayanlab.cloud/Enrichr

Genes (105):
ABI1, ACACA, ACVR1, ADK, AKAP13, ALCAM, ANKHD1, ANKHD1-EIF4EBP3, ANTXR2, AP1G1, ARHGAP42, ARHGEF12, ARID1B, ASXL2, ATAD2B, BCR, BIRC6, BTAF1, CAPRIN1, CCNY, CDH2, CDK8, CELF1, CEP85L, CNOT6L,
CPEB4, CREBBP, CSDE1, CSNK1G3, CTNNA1, CUL3, DENND5B, FAM120A, FBXO11, FBXW11, FLNB, FMNL2, FNDC3B, FUBP1, GPATCH8, GSK3B, HNRNPUL1, HSD17B12, IQGAP2, JADE1, KAT2B, KDM3B, KDM6A, KLHL13, KMT2A,
KYNU, LGR4, MAGI1, MAGI3, MET, MKLN1, MTSS1, MYO10, NCKAP1, NIPBL, NR2C2, NUP50, NUP98, PCYT1A, PDIA6, PHLDB2, PRR16, PSD3, PTPN11, QSER1, RANBP2, RBM6, RNF111, RNF13, RNF169,
SAV1, SEC63, SERINC5, SIK3, SLMAP, SNAP23, SNTB1, SORBS2, STAG2, STIM2, TAX1BP1, TBL1X, TBL1Y, TEX2, TLE4, TMCC1, TNRC6B, TRAF3, TRIM33, TRIO, UBE2D3, UBE3A, UBR5, USP34, VAPA,
VAV2, VWA8, WAC, WDR33, ZFYVE1

Gene set: MD Driver
